Set: mcm5
Organism: Homo sapiens
Source: Harmonizome dataset GeneRIF Biological Term Annotations
Set type: biological term
Association: gene-biological term associations from literature-supported statements describing functions of genes
Measurement: association by literature curation
minichromosome maintenance complex component 5. The protein encoded by this gene is structurally very similar to the CDC46 protein from S. cerevisiae, a protein involved in the initiation of DNA replication. The encoded protein is a member of the MCM family of chromatin-binding proteins and can interact with at least two other members of this family. The encoded protein is upregulated in the transition from the G0 to G1/S phase of the cell cycle and may actively participate in cell cycle regulation. [provided by RefSeq, Jul 2008] (NCBI Entrez Gene Database, 4174)

Genes (12):
CCNE1 CDK2 CDKN2A ESR2 MCM2 MCM5 MCM7 MIR885 PPP1CA SENP1 TERT TP53
